# congenital stationary night blindness

Organism: Caenorhabditis elegans
Source: Alliance of Genome Resources disease annotations
Evidence codes: IEA electronic annotation

A hereditary night blindness that is characterized by hemeralopia with a moderate loss of visual acuity and caused by defective photoreceptor-to-bipolar cell signaling with common ERG findings of reduced or absent b-waves and generally normal a-waves.

Associated genes (17):
- cal-5 (EF-hand domain-containing protein): implicated via orthology, IEA based on CABP4 (Hsa)
- egl-19 (Voltage-dependent L-type calcium channel subunit alpha): implicated via orthology, IEA based on CACNA1F (Hsa), Cacna1f (Rno), cacna1fa (Dre)
- gcy-1 (Receptor-type guanylate cyclase gcy-1): implicated via orthology, IEA based on GUCY2D (Hsa)
- gcy-14 (Receptor-type guanylate cyclase gcy-14): implicated via orthology, IEA based on GUCY2D (Hsa)
- gcy-2 (pseudo): implicated via orthology, IEA based on GUCY2D (Hsa)
- gcy-20 (Receptor-type guanylate cyclase gcy-20): implicated via orthology, IEA based on GUCY2D (Hsa)
- gcy-22 (Receptor-type guanylate cyclase gcy-22): implicated via orthology, IEA based on GUCY2D (Hsa)
- gcy-27 (Receptor-type guanylate cyclase gcy-27): implicated via orthology, IEA based on GUCY2D (Hsa)
- gcy-3 (Guanylate cyclase;Receptor-type guanylate cyclase gcy-3): implicated via orthology, IEA based on GUCY2D (Hsa)
- gon-2 (LSDAT_euk domain-containing protein;Transient receptor potential channel): implicated via orthology, IEA based on TRPM1 (Hsa)
- gtl-1 (TRPM SLOG domain-containing protein): implicated via orthology, IEA based on TRPM1 (Hsa)
- gtl-2 (LSDAT_euk domain-containing protein): implicated via orthology, IEA based on TRPM1 (Hsa)
- ocr-1 (ANK_REP_REGION domain-containing protein;Ion transport domain-containing protein): implicated via orthology, IEA based on TRPV3 (Hsa)
- ocr-2 (Ion transport domain-containing protein): implicated via orthology, IEA based on TRPV3 (Hsa)
- ocr-4 (Ion transport domain-containing protein): implicated via orthology, IEA based on TRPV3 (Hsa)
- odr-1 (guanylate cyclase): implicated via orthology, IEA based on GUCY2D (Hsa)
- osm-9 (Ion transport domain-containing protein): implicated via orthology, IEA based on TRPV3 (Hsa)

Further genes annotated to more specific terms (10):
ncx-5, mgl-3, ncx-4, gpb-1, grk-1, arr-1, gpa-16, sro-1, gpa-4, gpr-158

Identifier: DOID:0050534
Synonyms: congenital essential nyctalopia; congenital stationary night blindness, type 1; hemeralopia-myopia
Parent terms: is a physical disorder; is a myopia; is a hereditary night blindness
Child terms with annotated genes: Oguchi disease-1 (1); Oguchi disease-2 (1); congenital stationary night blindness 1G (2); congenital stationary night blindness autosomal dominant 3 (2); congenital stationary night blindness autosomal dominant 1 (1); congenital stationary night blindness 1B (1); congenital stationary night blindness 1H (1); congenital stationary night blindness 1C (3); congenital stationary night blindness 1D (2); congenital stationary night blindness 1E (1); congenital stationary night blindness 2A (1)
